TG(24:1(15Z)/18:1(11Z)/20:5(5Z,8Z,11Z,14Z,17Z))
Homo sapiens, Harmonizome dataset HMDB Metabolites of Enzymes

Link: http://www.hmdb.ca/metabolites/HMDB52073
Set type: metabolite
Association: protein-metabolite associations by manual literature curation
Measurement: association by literature curation

Genes (34):
SLC27A1, PLB1, CETP, CES1, MGLL, MOGAT2, PNLIPRP1, LIPG, LPL, APOE, LIPF, DGAT1, PNPLA3, CPT1B, LIPE, APOC3, MTTP, CEL, APOB, PNPLA4, APOA1, APOA4, LIPC, PNLIP, PNLIPRP2,
DGAT2, LIPA, CPT2, P4HB, CPT1A, CD36, MOGAT3, APOA5, MOGAT1
